Set: MOLP8
Species: Homo sapiens
Database: Harmonizome dataset CCLE Cell Line Gene Expression Profiles
Description: cell line derived from haematopoietic_and_lymphoid_tissue (Cancer Cell Line Encyclopedia)
Set type: cell line
Association: gene-cell line associations by differential expression of gene across cell lines
Measurement: gene expression by microarray

High expression (604):
TSHR, DCC, PLAAT2, CFAP54, RBM33, CIROZ, TBCEL, CEP128, ZBTB40, JAKMIP3, BATF2, RTP3, MTDH, RBM46, PIK3CG, IGHD, CCSAP, TADA2B, KLHL3, NLK, ERAP1, MR1, C16orf54, FBXO16, TENT5C,
MTRR, MAGEH1, KIAA0513, MAN2A1, MYBPC2, ITPRIPL2, MAN1A1, IFNAR2, FNDC3B, CD38, MRPS14, TMED2, ADAM10, SCARB2, KCNJ9, GPRC5D, STK4, FBH1, DNAJC3, DCAF8, LNPEP, LY9, UBALD2, TENM1, TOR1AIP1,
SEC63, CDON, ABCB9, SLC44A1, CCDC117, MFSD8, GABRR2, FAM90A1, SLC1A4, ALG2, BLTP3A, ITM2C, GLCCI1, DNAJB9, HMGN4, ZNF365, CANX, OSTC, HCG11, MAML3, MINDY1, DCAF6, GALK2, RNF157, SELENOK,
SLC33A1, COMMD3, PJA2, LILRB1, CFAP74, MBTPS1, CLINT1, CASP8, LOC646762, CARNMT1, PIGM, MYCBPAP, AMER2, ZC2HC1B, CECR3, SSR3, ZNF80, IL6R, CCDC163, ATP8B2, LTAP1, ZNRF2, TM7SF2, MAN1A2, SLC16A10,
UBXN4, MEI1, POGZ, TMEM39A, SPATS2, AGK, AMPD1, ARFGAP3, DPY19L1, B3GALNT2, TMEM120B, TXNDC15, ARHGEF2, FNDC3A, SPCS3, RHBDD1, CTLA4, SLC10A7, ARMCX3, ZDBF2, SSR2, LMAN1, DPY19L1P1, ZBTB3, SSR1,
OSBP, KCNA3, TAF1B, DERL2, BTN2A2, SPTY2D1, CADM1, ZMYM5, NAA11, ZNF788P, FOXO3, MEF2D, CD4, APBA2, SDE2, RALGPS2, DAPK2, HNRNPK, UBE2J1, HSPA13, CDKN2C, ST6GAL1, HRC, FBXW7, CHST2,
LOC340017, GOLPH3L, TMEM242, LARGE1, PTPRG, MFAP3, MANEA, TMED5, MESD, OR8D1, CLCC1, POU2AF1, OOEP, USP38, PPP1R2, MGAT2, PAGE1, ERLEC1, PWWP2A, CYS1, DKFZP586I1420, POU2F3, LYSMD3, IRF4, SELENOS,
ANKDD1A, STS, ISG20, INPP4A, ALG14, KCNJ10, EYA1, STAT2, SRPRB, XCL1, APOL6, ADAR, PHKA1-AS1, DENND1B, FCRL2, SEC24D, ATF2, EDEM3, EPPIN, NAP1L2, SLC30A6, TTLL13, TOR1AIP2, CASP10, ASB14,
SPCS2, RPL37A, LINC02961, ATP5MG, OR2L1P, SEC61B, JCHAIN, IGHV2-5, CDV3, STT3A, TTC13, CERK, NIPSNAP3B, SETD1B, TNIK, KCNJ14, ERO1B, PREPL, PDIA4, SLC25A21, DUSP22, RPL23, CCDC32, UTP3, RC3H1,
EDNRB, RFC1, GPR62, AGO1, MAGT1, RASA2, CASP3, KANSL1, SEC31A, UFL1, TMCO1, CRACR2A, AUTS2, XBP1, LINC01148, FMR1NB, DOCK8-AS1, DNMT3B, GLS, ZBP1, XRN1, PTCH1, KLF3, SUB1, ATF6,
LIMD1, FICD, RUBCN, PDE4B, SWT1, ERN1, GRSF1, LOC339975, PWAR5, PDIA3, SPAG4, S1PR1, UBE2G1, FGR, TRIB1, CFAP46, ATXN1, GIGYF2, PEBP1, ARMC2, PPIB, PTP4A3, DENND5B, PBXIP1, ATOSA,
RAPGEF5, IGLL3P, GUSBP11, ENTPD1, STARD5, RASA3, LARP1B, HYCC2, PLD6, EXTL2, SERP1, HERPUD1, RGS16, CHST15, MTMR6, UTRN, FBP1, CACNB4, LIX1, AFM, YY1AP1, FBXO32, TRAM2, RUFY3, INTS4,
ZNF217, HMCES, UFM1, LMX1A, OR8B2, IGF1, PDIA2, EPB41L4A, KCNN3, TACR3, RHOH, MDM4, UBE2B, GAB1, DDOST, HHATL, TBX22, FKBP11, MED18, TNN, CNTNAP4, PRRC1, DLGAP2, ZCCHC8, LOC100505635,
PDIA6, RAB36, TAS2R41, SLC25A45, SP1, C12orf57, RPN1, GAL3ST3, PDP2, KCTD3, TXNDC11, ESR1, JSRP1, UBA5, KBTBD7, GPC6, SLC35E4, KCNA2, NXPH2, SETBP1, PRDM1, SPOCK3, MTUS2, ACBD3, KIAA0040,
KMT2A, ST3GAL5, CPEB4, AP1G1, GCN1, GSK3B, TNFRSF17, SSX1, TOR3A, PRKD2, RELL1, CD5L, WDR33, PPP1R15B, RER1, OR6B1, PHF2P1, RORA, KLHL40, SVOP, PLXNC1, ZNF709, ATM, LEFTY2, TNFRSF11A,
SNX9, COL13A1, NRAS, LILRA1, RAB15, C6orf120, CLEC4M, CYP20A1, SLC39A9, CSMD1, ANKRD30A, DUSP5, ZSCAN10, TSPYL1, PLPP5, SLC30A5, ANKRD26P3, RNF113A, WNT5A, SEC24A, MCL1, LOC284648, HAX1, DNAJC16, LOC100507389,
ENAM, C6orf62, LRRN1, KLF2, TMEM108, LDLRAP1, HCFC2, C1orf21, CYLC2, SPHAR, GPR160, H3-4, TMED10, KLHL20, LINC00494, GPRIN3, FBXL17, DSCR4, SP140L, RNF122, KDM5B, TRAM1, CAPN14, COPA, SIRPG,
KCNQ5, FAM114A2, FSIP2, ITGAL, TRMT1L, DRC1, NCAM1, RAB30, B4GALT3, TAGAP, SELENOT, BTG2, MYLK3, IFNAR1, FGF13, IQGAP2, LZTFL1, ADPGK, SLAMF7, KRT38, LAX1, WDR26, ALG9, MYO18B, FHOD3,
C2orf42, P2RX1, GAS2, SEL1L, PAGE4, NME9, SNX30, GABRR1, BCL2L11, PPAT, SPIN3, HERC3, PAPOLG, TSC22D3, TMT1A, HOXD10, GTF2B, RABGAP1L, LIN28B, TEX9, TG, EPM2AIP1, IRF2, F2R, TP53INP1,
HSP90B1, ATXN1L, RTF1, TMEM168, YOD1, PIEZO2, TRIM55, SEMA3G, CCR10, KCNJ1, SRP68, HPDL, ELK4, BACH2, RPL35A, PIP5K1B, P2RY4, PYCR2, BCOR, MIA3, UAP1, IL10RB, C1QTNF7, CPO, MIR4453HG,
OR2S2, ODR4, TSPYL5, CNOT6L, LOC441601, BACH1, DNAJC1, OR1J2, TAS2R16, SEC23B, MS4A6E, ARCN1, SERF2, MYH11, NR6A1, POFUT3, NUTM1, RBMS1, TRAF3IP3, LOC730101, PTPRJ, NET1, PRKACG, CCR2, TMPRSS12,
COX7A2L, PRKAG3, NCOA2, LRRC37A5P, PRDX4, LOC100506082, SYVN1, CPEB3, CHRM4, RPRD2, LINC01023, TSHZ2, UGT8, GXYLT1, CREB3L2, C11orf40, PM20D2, ODF4, PEX11B, ALG1, GRK6, COG3, TMEM235, KIR3DL1, NDRG4,
LOC100507634, TKTL1, NUP210, KCTD16, PUM2, LNP1, ERP44, DUSP28, MBLAC2, SIKE1, OR4D1, C1orf56, FFAR1, RPN2, SDC1, AXDND1, TERB2, UBQLN3, LOC653160, SF3B2, SMAD3, BFSP2, CPXCR1, HIPK2, SLC16A1,
DENND2C, HORMAD2, OCLM, ATP1A2, SGSH, IFNA16, GNG7, HIBCH, OLFML3, CTC1, EIF2AK3, USP26, SNHG14, PTAR1, OR2C3, FASTKD1, SLCO6A1, RAB39B, MRFAP1L1, CDYL, PLAG1, EIF4E3, RYBP, TAS2R38, KRTAP13-1,
OIT3, CEP112, PRDM2, SYNE3

Low expression (258):
TUBGCP2, TRAV13-2, PACSIN1, CCHCR1, RALY, ADRM1, PHC2, GLRX3, AP2S1, MEA1, EXOC3L1, ZNF579, DRC12, TMEM141, ANKRD52, APOA4, PPY, MAPK1, SULT2B1, CAMK2G, SPACDR, ACOT7, GTF2H4, HGS, DYNLL2,
PNLDC1, PAXX, SLC25A28, ELF4, BCL7C, TMEM88, MT2A, TNRC18, GNB3, CACUL1, GPR27, LMNTD2, ZNF358, FKBP3, ZNRF1, PARP3, SCN1B, TRAF4, MAST2, PPDPF, FLNB, DRAP1, FBXL15, FAM99B, SCAMP4,
RPS6KA4, POLD2, G6PD, INAFM1, AP4M1, ZMYM1, ZCCHC2, DEK, C1orf216, MARK4, BLOC1S2, LTC4S, ERAL1, TNIP2, RAB5C, APEX2, PHB1, RBM42, TIMM23, ACTR1A, MTCL2, CCDC137, PACS1, HROB, LRP11,
NINJ1, SPATA33, MALSU1, CHCHD1, KIAA0825, LAMTOR1, BAD, HES7, POR, SLC25A29, INO80E, SPATA25, CTSL, TEAD4, MARCHF5, ARL8A, PGLS, SELENOO, HSP90AA1, DENND2B, PSMG3, DGKZ, IFT27, DPP3, LZTS2,
PRAG1, SPOCK2, ETFB, RNF130, C1QTNF2, MFHAS1, MRPL4, DNMBP, GPX4, MED15, ZDHHC6, HIF1AN, TPMT, POLR1A, CTBP2, MBOAT2, SPIRE2, PPME1, ETS2, RABEP2, TMEM255B, IDH2, TESK1, MUC12, RFNG,
TRMT61A, PFN1, ADCK2, ECHS1, ZNF175, USP54, ADPRS, TRAV17, CEP164, CDK2AP1, ARRDC1-AS1, WDFY2, MXRA7, CHIT1, TMEM204, GARIN5A, USP40, CEP131, CDC37, MAPK3, REXO1, DLGAP4, MT1M, VPS26A, PPIL1,
LMO2, SLC2A6, LRRC37A3, PPP1R3F, ARRDC2, BAHCC1, HSF4, PLCG1, RANGAP1, ZNF354C, CFL1, ARHGAP39, CRY1, MLF2, PDCL2, RAI2, MEOX1, STRA13, AKR1C4, DDAH2, PNPLA6, C1orf122, PDRG1, CC2D1A, ALCAM,
GNB2, SEL1L3, CEP250, COTL1, LRRTM1, EXOC7, BTBD2, CENPB, ADCK5, RILPL1, PAQR4, VWA7, SNN, AP2A1, CCDC78, LOC90834, MT1X, UNC119, IPMK, LCOR, TCF7L2, ATP13A2, NIPA1, TRAF2, ID3,
NKAIN1, RNF25, DCXR, BMS1, EXOC3-AS1, CYTH3, PICK1, GLI4, HSPBP1, TUBB3, ORAI1, NCKIPSD, ADARB1, CHMP6, NQO2, ATP2C2, YBX3, GAL3ST1, ZMYND19, DHH, AAMP, FPGS, PPIP5K1, BCCIP, RAP1GAP,
WDR62, KLHL36, TBC1D10A, TAF10, POGLUT2, ZNF683, KSR1, EHMT2, CCND3, FADS3, FBXW5, R3HCC1L, NOC3L, ZNF837, ANKRD13B, C1orf210, CDC42BPA, REEP6, GCLM, TUBB, HACD1, E2F1, MBOAT7, GNAZ, ROGDI,
STK25, SPEG, SPATA1, D2HGDH, ADISSP, CHLSN, THBS4, CYREN
